Organism: Drosophila melanogaster
Source: Alliance of Genome Resources curated wild-type expression

Genes expressed here (1):
- Wnt2 (Wnt oncogene analog 2): (wandering third instar larval stage, RNA in situ) PMID:9553045

Structure: male genital disc primordium
Primordium from which the male genital disc derives.
Identifier: FBbt:00001662
Parent terms: is a genital disc primordium; part of embryonic abdominal segment 9
